PC(14:1(9Z)/22:5(7Z,10Z,13Z,16Z,19Z))
Homo sapiens, Harmonizome dataset HMDB Metabolites of Enzymes

Link: http://www.hmdb.ca/metabolites/HMDB07924
Set type: metabolite
Association: protein-metabolite associations by manual literature curation
Measurement: association by literature curation

Genes (77):
ABCB4, APOA5, ARFGAP1, ATP10A, ATP10B, ATP10D, ATP11A, ATP11B, ATP11C, ATP8A1, ATP8A2, ATP8B1, ATP8B2, ATP8B3, ATP8B4, ATP9A, BDH1, CEPT1, CHKA, CHPT1, CLC, LCAT, LPCAT1, LPCAT2, LPCAT3,
LRAT, LYPLA1, LYPLA2, MOGAT2, PCTP, PCYT1A, PCYT1B, PEBP1, PEBP4, PEMT, PITPNA, PITPNB, PITPNM1, PITPNM2, PITPNM3, PLA2G10, PLA2G12A, PLA2G12B, PLA2G15, PLA2G1B, PLA2G2A, PLA2G2C, PLA2G2D, PLA2G2E, PLA2G2F,
PLA2G3, PLA2G4A, PLA2G4B, PLA2G4C, PLA2G4D, PLA2G4E, PLA2G4F, PLA2G5, PLA2G6, PLB1, PLCD3, PLD1, PLD2, PLD3, PLD4, PLD6, PLSCR1, PLSCR2, PLSCR3, PLSCR4, PLSCR5, PLTP, PNPLA6, PTDSS1, SCGB1A1,
SGMS1, SGMS2
